Gene set: hsa-miR-744-5p
Species: Homo sapiens
Database: Harmonizome dataset MiRTarBase microRNA Targets
Link: http://mirtarbase.mbc.nctu.edu.tw/php/detail.php?mirtid=MIRT016085
Set type: microRNA
Association: target gene-microRNA associations from low-throughput or high-throughput microRNA targeting studies
Measurement: association by data aggregation

Genes (364):
GSK3A, ATP5MC3, BAG6, CEBPA, TM9SF3, CYB5R3, ZCCHC24, UBE2O, DDX11, GART, MAPK7, SYPL1, AGPAT2, TACC3, GDI2, TNKS, UFC1, ADRM1, L3MBTL2, MIF, PPP1CA, PXK, DHX57, AGO1, RBM8A,
RPL18A, EIF3K, TECR, ANAPC1, TUB, ZNF155, ACTB, LIMS1, VPS37C, CDC25B, IP6K1, TMEM175, PGGHG, MRS2, PLEKHG2, IRF2BP1, TSR1, PSMD4, BRAF, SRM, TRAPPC12, SGMS1, SCAMP2, AARS1, LNPEP,
EDC3, SLC35B4, PRRC2A, RACK1, SURF4, MLF2, TSC2, ABI3, MTSS2, TDRKH, PDXK, CGNL1, FOXRED2, MRPL11, MTHFD1, CTNNBIP1, LARP1, PAGR1, RASSF1, ACTN4, SAT1, PABPC1, ATMIN, HOXD11, TSPAN7,
ADCY9, SBF1, HPCAL4, CDAN1, MEX3C, SEPTIN2, HMGA1, PKP2, NUFIP2, NCS1, COTL1, PPTC7, SNAPC4, AGPAT3, LAIR1, LIN37, RPL4, FAAP100, GATAD2B, CLUH, RPL13, CCNY, GSR, ESS2, SKI,
NOTCH2, EIF4A2, NOL9, RTL6, SERP1, DDX17, DVL1, CDK12, UBQLN4, POLR2A, GAK, CKB, SMYD4, LY6E, ARRDC2, MARCHF3, NCOA3, TRIM33, ULK3, TUBA1B, MAN2C1, FASN, FKBP4, NXPH4, MT-CO2,
SEC16A, ATXN2L, PIKFYVE, NUP153, DIDO1, HOXC11, ERP29, CCDC106, MGRN1, RHEB, EPN1, PRDX5, GGA3, IRGQ, CHD5, MRPL46, FAM110A, H2BC5, ZNF256, CCDC71, NUCLEOLIN, MEX3D, PLEKHM2, PHC2, AIMP2,
PIP5K1A, LRP3, HNRNPC, TGFB1, SALL1, TOR2A, ARL15, SRCAP, MT-CO3, URB1, POLR2L, ARHGEF2, OGFR, SMARCD1, CNN2, ZSCAN18, USP21, TOB2, PTPMT1, TSPAN17, NCEH1, ACTG1, IER5, KPNB1, ART5,
SYMPK, AKT2, LGALS3, COLGALT1, PAK4, HSPA1B, TUBA1A, SAMD4B, SECISBP2, CTNNB1, MT-ATP6, POMGNT1, PDE4A, FRAT1, RPLP1, BCL2L12, TCOF1, CHRAC1, UBE2A, LIPA, NMT1, G3BP1, ZMYM3, UBE2N, TNRC6B,
MYC, ZNF212, ZNF704, AP3D1, SLC25A3, TP53I13, PEDS1, RPS6KA5, UBA1, STK16, FANCG, CAPNS1, IRS4, FZR1, HINT1, TRIM28, ZCCHC14, PYGB, WBP2, SLC25A46, YBX1, DMAC2L, DCXR, USP12, NDE1,
MT-CO1, MATR3, MED15, SRSF1, AP2B1, DDX24, KLHL15, SREBF1, PTMA, ADAP2, COPA, PSMB2, PTGES3, CXCL16, KMT2D, TMEM14C, LDLRAD3, MT-ND1, EIF4A1, H2AC18, INTS3, FRZB, C6orf62, BET1, TJAP1,
NUDT2, RPL7A, MED28, SLC25A1, MIEF1, GPRASP2, RPL37, CTNNA1, VDAC1, C8orf33, WDR45B, RNASEK, EN2, PIM3, ENO1, NOP9, FOXO3, OPRD1, TIAM1, ZNF598, MINK1, SORBS3, RPL10, BCR, STMN1,
WDR37, EIF4G1, TBX2, QARS, PDPK1, FAM171A2, AP2A2, PSMD11, PTPRF, SMC1A, PELP1, TRMT2A, GNB2, FGFR1, ZNF282, HTRA2, PIGC, COL5A1, ATP5F1B, PPM1M, RPS14, WIPF3, SF3A1, H2BC4, ATP11A,
NCKAP5L, FARSB, LYNX1, ILK, NDUFB10, LARP6, TAPBP, SLC2A4RG, CDK16, RPL18, JCAD, ARHGDIA, SACK1G, RAN, TSC22D3, MRPS2, PRKACA, SLC35D1, ANKRD52, DDX23, EIF3M, CNOT1, ATF7IP, FBXL19, ALDH18A1,
PHF8, POLD3, RPL3, FBN2, FAM53C, DUT, NONO, IRAK1, DESI1, MT-CYB, MTOR, H1-4, PA2G4, GFER, DDX54, NR1D2, STAM2, MRPS16, KCTD11, ZNF318, TBX1, ILKAP, HM13, SH3GL1, LDLR,
CD44, RAI1, NANOS1, DUSP18, TMEM131L, SLX4, PPDPF, PRR12, HSPD1, RPS6, SRRM2, IGSF8, SRGAP1, NOP2
